Organism: Mus musculus
Source: Gene Ontology annotations
Aspect: molecular function
Evidence codes: IBA biological aspect of ancestor; IEA electronic annotation; IMP mutant phenotype; ISO sequence orthology

Genes annotated directly (2):
- Slc27a3 (solute carrier family 27 (fatty acid transporter), member 3): enables, IMP (occurs in Leydig cell) PMID:15469937
- Acsm4 (acyl-CoA synthetase medium-chain family member 4): enables, IBA; ISO; IEA

Genes annotated directly: enables, IBA (4):
Acsm3, Acsm1, Acsm2, Acsm5

GO term: fatty-acyl-CoA synthase activity
Catalysis of the reaction: acetyl-CoA + n malonyl-CoA + 2n NADH + 2n NADPH + 4n H+ = a long-chain acyl-CoA + n CoA + n CO2 + 2n NAD+ + 2n NADP+.
Identifier: GO:0004321
Synonyms: fatty acyl CoA synthase activity
Parent terms: is a acyltransferase activity, transferring groups other than amino-acyl groups
